Transcription factor: KIN (Kin17 DNA and RNA binding protein)
Species: Homo sapiens
Database: ChEA3 tissue library, heart
Content: genes co-expressed with the factor in samples of this tissue

Co-expressed genes (300):
CWF19L2, NEMF, NEK5, TUBGCP4, ECD, GTF3C3, CSPP1, SLC10A7, DCAF10, FSAF1, MIER1, ZNF143, ZNF234, DCLRE1C, SMC6, UTP15, CEP43, SPICE1, CMSS1, USP48, TRNAU1AP, RSBN1, MSH3, ZNF226, PUS10,
ZKSCAN5, STRN3, RSPRY1, ZNF101, SNAPC3, ATG7, RUFY2, BBS9, GPALPP1, PLCB1, LTO1, ZNF461, FIP1L1, CSNK1G3, ODR4, MRPL42, TSLIG2, NOM1, PLEKHA3, COX19, ZNF557, REPS1, ZNF250, GON4L, RBM26,
ZRANB3, THUMPD2, TMCC1, SIRAL1, CYRIB, CCDC186, ZFP82, MED17, CEP44, ZNF7, RP11-468E2.4, TRAPPC2, NSL1, C12orf43, RNF214, PIK3C3, EEA1, RBBP5, CACUL1, UBE2K, ANKS1B, RP11-449H3.3, FBXO22, DZANK1, USP45,
ZNF430, ZNF451, OXNAD1, ZNF782, DNAJC24, LEMD3, RIT1, CEP112, PAXIP1, UPF2, BCAS4, IMPACT, ZFP14, ZBTB14, USP8, RBM41, SRPK2, ZNF236, RSF1, SNIP1, EMSY, NDE1, PHF20, CLNS1A, MBD4,
INTS8, ANKRD17, DNAJC16, TXNRD3, ZNF426, WAC, B3GALNT2, ZNF285, PPP2R5E, PARP11, IQGAP2, MPHOSPH6, ZNF568, RIOK2, ABI1, UBR5, U2SURP, SYNRG, PACRGL, TAF2, NAA16, PTGR1, UMPS, MAPKAPK5, FBXO11,
SCYL3, RFT1, AKAP5, ZNF3, HPS4, MAP7D3, THRAP3, TUT4, THOC5, TPP2, MBD5, TERF2, KMT5B, CCNH, DDX46, MPLKIP, HBS1L, P2RX4, NUP88, AMN1, S100PBP, SENP2, PTBP3, UBR2, THOC1,
METTL8, ZNF621, SCFD1, CEP290, RMP64, TRMT10B, ARSG, ZNF431, RPS6KC1, GEMIN5, MIOS, ATRX, COP1, ANKAR, TCEANC, BBIP1, MYNN, ZKSCAN3, KATNAL2, UBXN7, CENPP, TENT2, USP25, ANGEL2, RUFY3,
NCBP1, IFT74, HAUS6, LARP1B, NAA35, PARN, CELF1, ARFIP1, SLC24A1, TRAF3IP2, LRRC34, RBM34, PPIL4, ZNF326, MAGI3, SLC25A17, SYAP1, MAP4K3, TRAPPC8, HACE1, GDPD1, CDC27, FBXO45, CNNM2, FRA10AC1,
SRPK1, PRPF39, PDS5B, CNTRL, TTC16, SMAD2, DROSHA, IFT54, ZNF562, RAPGEF6, ARID4B, SLC4A1AP, CWC22, PPIG, MAP3K4, COX18, PIGX, PPP2R2A, COG2, NOL8, CEP89, SUPT20H, ELP3, NSMCE2, FAM204A,
SLC35D1, TCERG1, HYKK, RNF149, CAMSAP2, TADA2A, MAP3K2, OFD1, CLINT1, NPHP3, CEP70, TMEM87A, GIGYF2, TLK2, CD2AP, RABEP1, MITD1, WDFY2, R3HDM1, CLHC1, AIMP1, TUBGCP5, GFOD2, ZNF780A, CEP95,
ZBTB8A, IVNS1ABP, AP3B1, SEC23IP, CHD2, ZNF846, MCM9, BBS7, EEF1AKMT2, METTL4, ACSBG1, RNF111, TMEM135, SOS1, SRFBP1, BLOC1S5, DNAAF11, CENPC, PMFBP1, HEATR5B, RABEPK, TRAPPC13, ECPAS, BTBD7, EXOSC3,
LTN1, KCTD19, ANKRD26, SMYD4, PHC3, TMEM39A, ZNF527, PHYKPL, GABPB1, ZNF207, PRPF4, ZNF510, ZFYVE26, HIBCH, ICE2, SLC25A33, TBC1D7, EXOC2, ATAD2B, SECISBP2, SEC24B, NIPBL, METTL21A, HOOK3, RAD51C
